Disease: Moyamoya Disease 8
Species: Rattus norvegicus
Database: Rat Genome Database disease ontology annotations
Description: An autosomal recessive cerebrovascular disorder characterized by severe infantile-onset moyamoya angiopathy (progressive stenosis of the intracranial internal carotid arteries and their proximal bifurcation branches, with the development of thin collateral vessels at the base of the brain) associated with posterior cerebral artery stenoocclusive lesions. Caused by homozygous mutation in the NOS3 gene on chromosome 7q36.
Identifier: DOID:9009413
Synonyms: MYMY8
Parent terms: is a Moyamoya disease
Evidence codes: ISO sequence orthology

Genes annotated directly (1):
- Nos3 (nitric oxide synthase 3): ISO from ClinVar; ISO from OMIM
